Gene set: Ogilvie syndrome
Species: Homo sapiens
Database: Enrichr library Rare Diseases AutoRIF ARCHS4 Predictions
Set type: genes associated with a disease
Resource: https://amp.pharm.mssm.edu/geneshot/

Genes (200):
ABCB11, ABCB4, ABCG8, ACAP3, ACOT12, ACSM2A, ACSM2B, ACSM5, ACVR1B, ADD1, ADH1A, ADH1B, ADH4, ADH6, AFM, AGXT, AGXT2, AKR1C4, ALB, ALDH2, ALDH4A1, ANGPTL3, AOX1, APCS, APOA5,
APOC2, APOC4-APOC2, APOF, ARG1, ARHGAP35, ARHGEF10L, ARHGEF11, ARHGEF17, ATN1, ATRN, ATXN7L3, BAAT, BHMT2, C1R, C1RL, C1S, C2, C3, C3P1, C4A, C4B, C4BPA, C6, C8A, C8B,
C9, CDC42BPB, CFB, CFH, CFHR2, CFHR3, CFHR4, CFHR5, CIC, CLIP2, CPB2, CTIF, CYP2C8, CYP2C9, CYP2D6, CYP2E1, CYP4A11, CYP4A22, CYP4F2, CYP8B1, DAB2IP, DCHS1, DENND5A, DPYS, DVL3,
EPHX1, F11, F12, F13B, F7, F9, FAM168A, FCN2, FGA, FGB, FGL1, FMO3, FTCD, G6PC1, GJB1, GLYAT, GNB1, GRINA, GYS2, H6PD, HAO1, HAO2, HECTD4, HGD, HGFAC,
HP, HPD, HPR, HPX, HRG, HSD17B6, INHBC, ITIH1, ITIH4, KIF1B, KNG1, LAMB2, LDHD, LPA, LRP1, MAN2C1, MAOB, MAP4, MAPK8IP3, MASP2, MAT1A, MBL2, MEGF8, MGRN1, MICAL3,
MST1, MTCL2, MTND4P20, MTSS2, MYO18A, NCOR2, NDST1, NFE2L1, NPIPA1, NR1I2, NRBP2, NUCB1, NUMA1, ORM1, ORM2, OTC, PACS2, PAH, PC, PDE4DIP, PFKFB3, PHLDB1, PI4KA, PIP5K1C, PKD1,
PKD1P1, PLEKHM2, PLG, PLGLB2, PON1, PPP1R12C, PPP6R2, PRKACA, PROC, PRRC2B, PTPRS, RALGDS, RERE, RP11-958N24.1, RP4-608O15.3, RP5-966M1.6, SAA4, SBF1, SDS, SEC16B, SERPINA4, SERPINC1, SIRPA, SKI, SLC22A1,
SLC22A7, SLC25A18, SLC25A47, SLC2A2, SLC38A3, SLC66A2, SPTAN1, SPTBN1, TAOK2, TDO2, TMEM63B, TMPRSS6, TNS2, TOM1L2, TTYH3, UGT1A4, UGT2B4, UGT2B7, UROC1, VTN, WDTC1, ZC3H7B, ZCCHC24, ZMIZ1, ZSWIM8
